Walking
Homo sapiens, Enrichr library PhenGenI Association 2021

Set type: genes mapped to variants associated with a trait
Resource: https://www.ncbi.nlm.nih.gov/gap/phegeni

Genes (21):
NALF1, SHH, TFG, VPS8, HS3ST3A1, CYYR1-AS1, GRID1, MAGEF1, USP12PX, RBM33, TMEM233, ELAC2, ARHGAP10, HAPLN1, TGIF2LX, ADAMTSL1, CCDC60, TBC1D5, CYYR1, PUS7P1, F13A1
